Organism: Homo sapiens
Source: Enrichr library Transcription Factor PPIs
Set type: proteins that physically interact with the named protein or belong to its complex

Genes (91):
HDAC2 SELENBP1 DUSP23 CDK2AP2 RPL31 BMI1 ATF2 TGS1 H1-2 PSMD2 RBBP4 PSMC1 MAP1LC3B MAP4 USP7 RPL15 RPLP0 H3-4 CLTC STK38 JARID2 KDM5A DNMT3B CUL4B DDB1
RPS10 ITGB7 EIF2S2 EHMT1 SPTAN1 EIF3F SIRT1 FHL1 RPL7A ZFP42 EZH1 RPS3A EPC1 RPS15 SS18 DNMT1 UBE2W TRIM35 HDAC1 VAV1 HSP90AB1 ASXL1 EZH2 ANXA5 PRMT5
TSC22D1 YY1 MORC3 UBC RNF2 PJA1 MTF2 HSP90AA1 HIC1 SUZ12 ITGAE ITGA4 RPL3 EIF2S1 E2F6 PHF19 LRRFIP1 PHF1 HDAC3 CUL4A KMT5A HNRNPAB IVNS1ABP SMYD3 IGHG1
H3C1 RBBP7 PSMD6 PPP1R8 MYBBP1A NANOG SSX2 ACTG1 PPP1CA SETX RPL19 AEBP2 NUDT21 TLE1 EPC2 H1-1

Gene list: EED
